Organism: Homo sapiens
Source: DisGeNET, all sources
Class: Finding

Score 0.1 to 0.3 (8):
PDE6D OFD1 KIAA0753 TCTN3 TMEM216 CPLANE1 FAM149B1 KIF7

Disease: Midline notch of upper alveolar ridge
UMLS: C1851853
